Organism: Homo sapiens
Source: Enrichr library Rummagene signatures
Set type: gene sets mined from supplementary tables of open-access papers
Resource: https://rummagene.com/

Labelled up (110):
- SLC25A15 (solute carrier family 25 member 15)
- B3GALNT1 (beta-1,3-N-acetylgalactosaminyltransferase 1 (Globoside blood group))
- GNG2 (G protein subunit gamma 2)
- SLC14A1 (solute carrier family 14 member 1 (Kidd blood group))
- REG1A (regenerating family member 1 alpha)
- DNHD1 (dynein heavy chain domain 1)
- SLC4A4 (solute carrier family 4 member 4)
- KIF21A (kinesin family member 21A)
- CHI3L1 (chitinase 3 like 1)
- SBK1 (SH3 domain binding kinase 1)
- CSN3 (casein kappa)
- OLFM4 (olfactomedin 4)
- CCR5 (C-C motif chemokine receptor 5)
- ALDH5A1 (aldehyde dehydrogenase 5 family member A1)
- SPEF2 (sperm flagellar and cilia associated 2)
- REG1B (regenerating family member 1 beta)
- TECTA (tectorin alpha)
- RHOH (ras homolog family member H)
- LDHAL6B (lactate dehydrogenase A like 6B)
- BAG2 (BAG cochaperone 2)
- AKR1C3 (aldo-keto reductase family 1 member C3)
- AKR1C1 (aldo-keto reductase family 1 member C1)
- FBXW12 (F-box and WD repeat domain containing 12)
- SLFN13 (schlafen family member 13)
- PHLDB2 (pleckstrin homology like domain family B member 2)
- VWC2 (von Willebrand factor C domain containing 2)
- INTS7 (integrator complex subunit 7)
- ADGRA3 (adhesion G protein-coupled receptor A3)
- TMED5 (transmembrane p24 trafficking protein 5)
- SLFN11 (schlafen family member 11)
- NYAP2 (neuronal tyrosine-phosphorylated phosphoinositide-3-kinase adaptor 2)
- CST7 (cystatin F)
- LRRC8E (leucine rich repeat containing 8 VRAC subunit E)
- NEK5 (NIMA related kinase 5)
- AKT2 (AKT serine/threonine kinase 2)
- BRIP1 (BRCA1 interacting DNA helicase 1)
- AKR1C4 (aldo-keto reductase family 1 member C4)
- NSG2 (neuronal vesicle trafficking associated 2)
- MEIOC (meiosis specific with coiled-coil domain)
- HSPA4L (heat shock protein family A (Hsp70) member 4 like)
- PLTP (phospholipid transfer protein)
- COL1A1 (collagen type I alpha 1 chain)
- ZNF333 (zinc finger protein 333)
- NLRP7 (NLR family pyrin domain containing 7)
- MAN1A2 (mannosidase alpha class 1A member 2)
- GZMB (granzyme B)
- SP4 (Sp4 transcription factor)
- CEP41 (centrosomal protein 41)
- NFIX (nuclear factor I X)
- CELSR1 (cadherin EGF LAG seven-pass G-type receptor 1)
- CDK18 (cyclin dependent kinase 18)
- RRP15 (ribosomal RNA processing 15 homolog)
- PELO (pelota mRNA surveillance and ribosome rescue factor)
- IL18RAP (interleukin 18 receptor accessory protein)
- OR8D2 (olfactory receptor family 8 subfamily D member 2)
- WNT5A (Wnt family member 5A)
- KIAA1549L (KIAA1549 like)
- SPATA46 (spermatogenesis associated 46)
- OLFM1 (olfactomedin 1)
- SCART1 (scavenger receptor family member expressed on T cells 1)
- GLRA3 (glycine receptor alpha 3)
- ARMCX4 (armadillo repeat containing X-linked 4)
- RRAS2 (RAS related 2)
- CALML3 (calmodulin like 3)
- NLRP2 (NLR family pyrin domain containing 2)
- AKR1C2 (aldo-keto reductase family 1 member C2)
- LRAT (lecithin retinol acyltransferase)
- DNAJC17 (DnaJ heat shock protein family (Hsp40) member C17)
- LDHAL6A (lactate dehydrogenase A like 6A)
- MME (membrane metalloendopeptidase)
- SERPINB5 (serpin family B member 5)
- PP2D1 (protein phosphatase 2C like domain containing 1)
- IAPP (islet amyloid polypeptide)
- NUP62CL (nucleoporin 62 C-terminal like)
- CD96 (CD96 molecule)
- OR6B1 (olfactory receptor family 6 subfamily B member 1)
- NAP1L3 (nucleosome assembly protein 1 like 3)
- ATP5F1D (ATP synthase F1 subunit delta)
- KAT6B (lysine acetyltransferase 6B)
- LRATD2 (LRAT domain containing 2)
- SALL1 (spalt like transcription factor 1)
- CACNA1A (calcium voltage-gated channel subunit alpha1 A)
- CD200 (CD200 molecule)
- RTN4RL1 (reticulon 4 receptor like 1)
- ZNF136 (zinc finger protein 136)
- ZNF709 (zinc finger protein 709)
- NCR1 (natural cytotoxicity triggering receptor 1)
- AICDA (activation induced cytidine deaminase)
- GPRASP1 (G protein-coupled receptor associated sorting protein 1)
- MTBP (MDM2 binding protein)
- TCIM (transcriptional and immune response regulator)
- RHBDL2 (rhomboid like 2)
- GZMH (granzyme H)
- OTUB2 (OTU deubiquitinase, ubiquitin aldehyde binding 2)
- CD24 (CD24 molecule)
- SYNPR (synaptoporin)
- TPM1 (tropomyosin 1)
- LY9 (lymphocyte antigen 9)
- SLC6A18 (solute carrier family 6 member 18)
- KBTBD7 (kelch repeat and BTB domain containing 7)
- CEP78 (centrosomal protein 78)
- PLA2G4C (phospholipase A2 group IVC)
- CTSW (cathepsin W)
- CEACAM21 (CEA cell adhesion molecule 21)
- IRAK2 (interleukin 1 receptor associated kinase 2)
- IVL (involucrin)
- CARMIL2 (capping protein regulator and myosin 1 linker 2)
- SH2D1A (SH2 domain containing 1A)
- ELAPOR1 (endosome-lysosome associated apoptosis and autophagy regulator 1)
- SORCS3 (sortilin related VPS10 domain containing receptor 3)

Gene list: PMC10157711-OS-15-1333-s001.docx-0-Up-regulation
Study: PMC10157711
